Disease: speech disorder
Species: Caenorhabditis elegans
Database: Alliance of Genome Resources disease annotations
Description: A communication disorder that involves difficulty with the act of speech production.
Identifier: DOID:92
Synonyms: aprosodia; Aprosodic Speech; cluttering; dysglossia; dyslalia; rhinolalia
Parent terms: is a communication disorder
Child terms with annotated genes: neurodevelopmental disorder with microcephaly, absent speech, and hypotonia (1); neurodevelopmental disorder with hypotonia, stereotypic hand movements, and impaired language (1); neurodevelopmental disorder with speech impairment and dysmorphic facies (1); Popov-Chang syndrome (2); neurodevelopmental disorder with growth impairment, quadriparesis, and poor or absent speech (1); progressive ataxia absent speech neurodevelopmental disorder with poor growth and dysmorphic facies (1); Vissers-Bodmer syndrome (1); speech-language disorder-1 (1); articulation disorder (3); mutism (1)
Evidence codes: IEA electronic annotation

Associated genes (4):
- thum-1 (THUMP domain-containing protein): implicated via orthology, IEA based on THUMPD1 (Hsa)
- gpa-4 (Guanine nucleotide-binding protein alpha-4 subunit): implicated via orthology, IEA based on GNAI1 (Hsa)
- aex-3 (MAP kinase-activating death domain protein): implicated via orthology, IEA based on MADD (Hsa)
- gpa-16 (Guanine nucleotide-binding protein alpha-16 subunit): implicated via orthology, IEA based on GNAI1 (Hsa)

Further genes annotated to more specific terms (11):
mef-2, inpp-4B, polg-1, C09D4.1, ftt-2, let-711, fkh-7, sel-1, par-5, set-2, nlr-1
